microRNA set: HMG box domain binding (GO:0071837)
Species: Homo sapiens
Database: miEAA, GO Annotations indirect mature

microRNAs (7):
hsa-miR-10b-5p, hsa-miR-92a-3p, hsa-miR-24-3p, hsa-miR-132-3p, hsa-miR-1-3p, hsa-miR-27a-3p, hsa-miR-29b-3p
